Gene list: ZAK
Species: Homo sapiens
Database: Harmonizome dataset KEA Substrates of Kinases
Description: sterile alpha motif and leucine zipper containing kinase AZK. This gene is a member of the MAPKKK family of signal transduction molecules and encodes a protein with an N-terminal kinase catalytic domain, followed by a leucine zipper motif and a sterile-alpha motif (SAM). This magnesium-binding protein forms homodimers and is located in the cytoplasm. The protein mediates gamma radiation signaling leading to cell cycle arrest and activity of this protein plays a role in cell cycle checkpoint regulation in cells. The protein also has pro-apoptotic activity. Alternate transcriptional splice variants, encoding different isoforms, have been characterized. [provided by RefSeq, Jul 2008] (NCBI Entrez Gene Database, 51776)
Link: http://www.ncbi.nlm.nih.gov/gene/51776
Set type: kinase
Association: substrate-kinase associations from low-throughput or high-throughput phosphoproteomics data
Measurement: association by data aggregation

Genes (5):
CHEK2 H3C1 MAP2K7 MAP3K20 SFN
